# midbody

Organism: Drosophila melanogaster
Source: Gene Ontology annotations
Aspect: cellular component
Evidence codes: EXP inferred from experiment; IBA biological aspect of ancestor; IDA direct assay; IEA electronic annotation; ISS sequence or structural similarity

A thin cytoplasmic bridge formed between daughter cells at the end of cytokinesis. The midbody forms where the contractile ring constricts, and may persist for some time before finally breaking to complete cytokinesis.

Genes annotated directly (27):
- ALiX (ALG-2 interacting protein X): located in, IDA PMID:25635693
- Arl8 (ADP ribosylation factor-like 8): located in, ISS PMID:15331635
- aurB (aurora B): located in, IDA PMID:11266459; IDA PMID:22724069; IEA
- Cam (Calmodulin): located in, IDA PMID:18798690
- cindr (CIN85 and CD2AP related): located in, IDA PMID:20451383
- Cip4 (Cdc42-interacting protein 4): located in, IDA PMID:23926047
- DCTN1-p150 (Dynactin 1, p150 subunit): located in, IDA PMID:17046997
- Incenp (Inner centromere protein): colocalizes with, IDA PMID:11352945
- Klp3A (Kinesin-like protein at 3A): located in, IDA PMID:14528012
- Map205 (Microtubule-associated protein 205): located in, IDA PMID:18798690
- Mgtor (Megator): located in, IDA PMID:15356261; IEA
- Mms19 (Mms19): located in, IDA PMID:29361561; IEA
- Nek2 (Nek2): located in, IDA PMID:15572022
- nesd (nessun dorma): located in, IDA PMID:21187330; IEA
- Noa36 (Noa36): located in, ISS PMID:10593942
- nuf (nuclear fallout): is active in, IBA | located in, IEA
- Patronin (patronin): located in, IDA PMID:20946984
- pav (pavarotti): located in, IDA PMID:14517316
- polo (polo): located in, IDA PMID:16412419; IDA PMID:18798690; IDA PMID:19529778
- RhoGEF4 (Rho guanine nucleotide exchange factor 4): located in, IDA PMID:36917931
- shrb (shrub): located in, IDA PMID:22724069; IDA PMID:25635693; IDA PMID:25647097; EXP PMID:37226981; 1 more
- sip2 (septin interacting protein 2): colocalizes with, IDA PMID:30726162
- sqh (spaghetti squash): located in, IDA PMID:16174742
- Sumo (Small ubiquitin like modifier): located in, IDA PMID:19529778
- Synd (Syndapin): located in, IDA PMID:23926047
- toc (toucan): located in, IDA PMID:11783007
- tum (tumbleweed): colocalizes with, IDA PMID:16280552 | located in, IEA

Genes annotated directly: located in, IEA (7):
aurA Bruce CG6013 Ist1 LIMK1 Pkn Rrp6

Genes annotated directly: is active in, IBA (5):
CG4036 Sptz JTBR CG15602 RacGAP84C

Further genes annotated to more specific terms (2):
- lky (leaky)
- Rala (Ras-like protein A)

Identifier: GO:0030496
Parent terms: is a cellular anatomical structure
Child terms with annotated genes: Flemming body (2)
